Disease: autosomal recessive Segawa syndrome
Species: Xenopus tropicalis
Database: Alliance of Genome Resources disease annotations
Description: A dystonia that is characterized by onset in infancy of dopa-responsive dystonia and that has material basis in homozygous or compound heterozygous mutation in the tyrosine hydroxylase gene (TH) on chromosome 11p15.
Identifier: DOID:0051059
Synonyms: autosomal recessive DOPA-responsive dystonia; Dystonia, Dopa-Responsive, With Or Without Hyperphenylalaninemia, Autosomal Recessive; infantile parkinsonism, autosomal recessive; Segawa Syndrome, Autosomal Recessive; TH-deficient dopa-responsive dystonia; TH-deficient DRD
Parent terms: is a autosomal recessive disease; is a dystonia
Evidence codes: IEA electronic annotation

Associated genes (1):
- th (tyrosine hydroxylase): implicated via orthology, IEA based on TH (Hsa), Th (Mmu)
